# histidine-tRNA ligase activity

Organism: Gallus gallus
Source: Gene Ontology annotations
Aspect: molecular function
Evidence codes: IBA biological aspect of ancestor; IEA electronic annotation

Catalysis of the reaction: ATP + L-histidine + tRNA(His) = AMP + diphosphate + L-histidyl-tRNA(His).

Genes annotated directly (2):
- HARS1 (histidyl-tRNA synthetase 1): enables, IEA; IBA
- HARS2 (histidyl-tRNA synthetase 2, mitochondrial): enables, IEA; IBA

Identifier: GO:0004821
Synonyms: histidyl-tRNA synthetase activity
Parent terms: is a aminoacyl-tRNA ligase activity
